Set: thrombocytopenia
Species: Mus musculus (genes given as human orthologs)
Database: Harmonizome dataset IMPC Knockout Mouse Phenotypes
Description: A blood platelet disease characterized by low a platelet count in the blood. (Human Disease Ontology, DOID_1588)
Set type: phenotype
Association: gene-phenotype associations from phenotyping studies of knockout mice
Measurement: association by various assays depending on phenotype

Genes (121):
ACBD5 AKAP8L ANKRD44 AQP12B ARHGEF2 ARRB1 ASPM ATAD2B ATP13A3 BAIAP2 BBS5 BCL3 BIN2 BLOC1S2 CAPZA1 CDAN1 CES1 CFI CLPP CRLF3 CTSA CXCL12 CXCR1 CYP3A7-CYP3A51P DSG1
ETV6 FBN2 FBXO36 FERRY3 FNTB FOXO3B FSBP FYB1 GATM GHRHR GIPC3 GNA11 GNL1 GOLT1A GP1BB GP2 HCRTR1 HERC6 HLA-DRB5 HS3ST3A1 HSF4 HSP90B2P IKZF3 IRF8 IRGM
KCNIP4 KCTD1 KCTD2 KIAA0232 KNSTRN LAMC3 LCA5L LCP1 LEPR LHCGR LRRK1 LTN1 LY6G6D LYN LYPD2 MAN2A1 MAPDA MECOM MFSD1 MLF2 MLLT3 MMAA MPIG6B MPV17 MRPL36
MSN NBEAL2 NPEPPS NSUN5P2 NUCB1 OFCC1 OSM OVOL1 PAOX PDSS2 PEAK1 PLD3 PSPH RAB3GAP2 RAPGEF4 RASA1 RWDD1 RXFP4 SEPTIN5 SGMS1 SIK3 SKA2 SLC24A3 SLC29A3 SMC5
SRCAP SRSF9 STK33 SUN5 SUSD6 TBC1D22A TCF25 TLK1 TMEM127 TNIP1 TNKS TPTE2 TYK2 USP30 USP38 YWHAB ZFAND3 ZNF462 ZNF496 ZNF787 ZNF804A
